photoreceptor cell
Homo sapiens, TISSUES (Jensen lab), knowledge channel; confidence from 1 to 5

A specialized cell type in a multicellular organism that is sensitive to light. This definition excludes single-celled organisms, but includes non-eye receptors, such as snake infra-red detectors or photosensitive pineal gland cells.

Identifier: BTO:0001060
Parent terms: part of retina
Child terms with annotated genes: retinal rod (1); retinal cone (3)
Aspect: BrendaTissueOBO

Genes annotated directly: confidence 4, UniProtKB-RC (4):
OPN1SW, OPN1MW2, OPN1LW, PDE6B
